Organism: Homo sapiens
Source: Enrichr library ARCHS4 IDG Coexp
Set type: genes whose expression correlates most with the named gene across public RNA-seq samples
Resource: http://amp.pharm.mssm.edu/archs4

Genes (299):
ABL1 ACADVL ACTN1 ACTN4 ADAM15 ADRM1 AGPAT3 AKT1 AKT1S1 ANAPC2 ANKRD52 ANXA11 ANXA6 AP1B1 AP1S1 AP2M1 AP3D1 APH1A ARFGAP1 ARHGDIA ATAD3A ATP13A1 ATXN2L ATXN7L3 B4GALT2
BAG6 BCAR1 BCL9L BLTP2 BOP1 BSG BTBD2 CALR CANT1 CAPN1 CAPNS1 CARM1 CCDC71 CD151 CDC34 CDC37 CDK16 CENPB CERS2 CHERP CHMP4B CHPF CHTF8 CIC CIZ1
CLCN7 CLPTM1 CLUH CNOT12 CNOT3 COPG1 CORO1B CPTP CRTAP CSNK1G2 CTDNEP1 CTDSP1 DAG1 DAPK3 DCAF15 DDX54 DHX38 DLST DNAJC5 DNM2 DPP7 DUS1L DVL1 EDC4 EEF2
EIF3B EIF3G EIF4G1 EIF4H ELK1 EMD ERF ERGIC1 ESRRA FASN FASTK FBRS FBXL19 FBXW5 FGFRL1 FKBP10 FLII FLOT1 FURIN FZR1 GAA GALNT2 GANAB GBF1 GCN1
GIPC1 GJD3 GRINA GTF3C1 HDGF HDLBP HGS HIRA HNRNPUL1 HNRNPUL2-BSCL2 HSF1 IMPDH1 INF2 INPPL1 INTS1 IPO4 IRAK1 IRF2BP1 ISOC2 ISY1-RAB43 KDM5C KHSRP KIAA2013 KIF1C KLC2
KLF16 LASP1 LEMD2 LMF2 LMNA LRFN4 LRP10 LZTS2 MAF1 MAFK MAN1B1 MAP2K2 MAP3K11 MAP7D1 MAPKAPK2 MARK2 MAZ MED15 MEN1 MGAT4B MINK1 MOGS MTCH1 MXD4 MYBBP1A
MYH9 MYO1C NACC1 NCOR2 NDOR1 NDST1 NDUFV1 NECTIN2 NELFB NEURL4 NFE2L1 NHERF2 NIBAN2 NOMO1 NOMO2 NOP9 NUCB1 OGDH OGFR P4HB PACS1 PCNX3 PCYT2 PES1 PFKL
PIEZO1 PKM PKN1 PLEKHM2 PLOD1 PLXNB2 PNPLA6 POLRMT PPP1R12C PPP1R14B PPP1R9B PPP6R1 PRKACA PRKCSH PRPF19 PRRC2A PSMD3 PTBP1 PTGES2 PTPA PTPN23 PXN RAB1B RAB35 RAB5C
RABL6 RAD23B RALY RAVER1 RBM42 RELA REPIN1 REXO1 RFNG RHOT2 RIC8A RNF187 RNF40 RNH1 RP11-343C2.11 RPS6KA4 RRBP1 RUSF1 SART1 SBF1 SBNO2 SCAF1 SCAP SCRIB SDF4
SEC16A SEC61A1 SENP3 SEPTIN9 SH3BP5L SH3GL1 SH3GLB2 SKIC2 SLC16A3 SLC25A10 SLC27A4 SLC2A4RG SLC38A10 SLC39A7 SLC4A2 SLC52A2 SMARCD2 SMG5 SND1 SNRNP70 SPATA20 SREBF1 SSH3 STK11 STRN4
STUB1 SUPT5H SUPT6H SURF4 SYVN1 SZRD1 TAOK2 TBC1D9B TEX261 TFE3 TKT TLN1 TMED9 TMEM129 TMEM184B TMEM214 TMEM250 TMEM259 TMEM63B TPD52L2 TRAF7 TRIM28 TSPAN17 U2AF2 UBA1
UBE2M UBTD1 ULK1 UPF1 USF2 USP19 USP5 VARS1 VCP WDR1 WDR81 WIZ XAB2 YKT6 ZBTB7B ZC3H7B ZDHHC5 ZDHHC8 ZNF512B ZNF598 ZNF768 ZNF777 ZNF865 ZYX

Gene set: SCYL1 IDG kinase ARCHS4 coexpression
